TG(14:1(9Z)/22:5(7Z,10Z,13Z,16Z,19Z)/22:5(7Z,10Z,13Z,16Z,19Z))
Homo sapiens, Harmonizome dataset HMDB Metabolites of Enzymes

Link: http://www.hmdb.ca/metabolites/HMDB48365
Set type: metabolite
Association: protein-metabolite associations by manual literature curation
Measurement: association by literature curation

Genes (34):
MOGAT1, CEL, APOC3, MGLL, LIPG, PNPLA3, CPT1A, LIPE, CD36, PLB1, CPT1B, DGAT2, P4HB, APOA1, MOGAT3, PNLIP, DGAT1, CES1, LIPC, APOA5, LIPA, SLC27A1, LPL, MTTP, CETP,
APOA4, MOGAT2, PNLIPRP1, PNPLA4, APOB, LIPF, PNLIPRP2, CPT2, APOE
